Phosphoinositide dependent protein kinase-1 (PDPK1)
Therapeutic Target Database, clinical trial target

Gene: PDPK1
Synonyms: PDK1; HPDK1; 3-phosphoinositide-dependent protein kinase 1; 3-Phosphoinositide-dependent kinase-1; 3'-phosphoinositide dependent kinase 1
Class: Kinase
EC number: EC 2.7.11.1
Function: Its targets include: protein kinase B (PKB/AKT1, PKB/AKT2, PKB/AKT3), p70 ribosomal protein S6 kinase (RPS6KB1), p90 ribosomal protein S6 kinase (RPS6KA1, RPS6KA2 and RPS6KA3), cyclic AMP-dependent protein kinase (PRKACA), protein kinase C (PRKCD and PRKCZ), serum and glucocorticoid-inducible kinase (SGK1, SGK2 and SGK3), p21-activated kinase-1 (PAK1), protein kinase PKN (PKN1 and PKN2). Plays a central role in the transduction of signals from insulin by providing the activating phosphorylation to PKB/AKT1, thus propagating the signal to downstream targets controlling cell proliferation and survival, as well as glucose and amino acid uptake and storage. Negatively regulates the TGF-beta-induced signaling by: modulating the association of SMAD3 and SMAD7 with TGF-beta receptor, phosphorylating SMAD2, SMAD3, SMAD4 and SMAD7, preventing the nuclear translocation of SMAD3 and SMAD4 and the translocation of SMAD7 from the nucleus to the cytoplasm in response to TGF-beta. Activates PPARG transcriptional activity and promotes adipocyte differentiation. Activates the NF-kappa-B pathway via phosphorylation of IKKB. The tyrosine phosphorylated form is crucial for the regulation of focal adhesions by angiotensin II. Controls proliferation, survival, and growth of developing pancreatic cells. Participates in the regulation of Ca(2+) entry and Ca(2+)-activated K(+) channels of mast cells. Essential for the motility of vascular endothelial cells (ECs) and is involved in the regulation of their chemotaxis. Plays a critical role in cardiac homeostasis by serving as a dual effector for cell survival and beta-adrenergic response. Plays an important role during thymocyte development by regulating the expression of key nutrient receptors on the surface of pre-T cells and mediating Notch-induced cell growth and proliferative responses. Provides negative feedback inhibition to toll-like receptor-mediated NF-kappa-B activation in macrophages. Isoform 3 is catalytically inactive. Serine/threonine kinase which acts as a master kinase, phosphorylating and activating a subgroup of the AGC family of protein kinases.

Drugs by highest clinical status
Phase 1: AR-12 (modulator)
Investigative: PF-5177624 (inhibitor); GSK-2334470 (inhibitor); PHT-427 (inhibitor); BX-912 (inhibitor); BX-795 (inhibitor); PMID20005102C1 (inhibitor); L-serine-O-phosphate (inhibitor)
